Structure: forelimb digit 4 metacarpal
Species: Mus musculus
Database: Alliance of Genome Resources curated wild-type expression
Identifier: EMAPA:19118
Parent terms: is a metacarpal bone; part of forelimb digit 4
Aspect: anatomical structure

Genes expressed here (3):
- Cthrc1 (collagen triple helix repeat containing 1): (TS23, RNA in situ) PMID:21267068
- Col9a1 (collagen, type IX, alpha 1): (TS23, RNA in situ) PMID:21267068
- Slc38a6 (solute carrier family 38, member 6): (TS23, RNA in situ) PMID:21267068
